Organism: Rattus norvegicus
Source: miEAA, GO Annotations indirect mature

microRNAs (1):
rno-miR-132-5p

microRNA set: regulation of stem cell differentiation (GO:2000736)
